Gene list: GOBP_CELLULAR_RESPONSE_TO_PEPTIDE_HORMONE_STIMULUS
Species: Mus musculus
Database: MSigDB 2026.2.Mm, GO biological process
Description: cellular response to peptide hormone stimulus
Exact source: GO:0071375

Members (385):
A1bg Abcg2 Ace Actn2 Adcy6 Adcy8 Adipoq Adipor1 Adrm1 Agt Agtr1a Agtr1b Agtr2 Agtrap Ahcyl1 Ahsg Akr1c18 Akt1 Akt2 Akt3 Alas1 Ang2 Ankrd26 Anxa5 Apc
Appl1 Appl2 Ass1 Atp2b1 Atp6v0a2 Atp6v0b Atp6v0c Atp6v0d1 Atp6v0e Atp6v1a Atp6v1c1 Atp6v1d Atp6v1f Atp6v1g1 Atp6v1h Bcar1 Bcar3 Bglap Bglap2 Bglap3 Blvra Blvrb C1qtnf12 C1qtnf9 C2cd5
Cacna2d3 Camk2a Capn10 Car2 Car3 Cav1 Cav2 Cbs Ccl2 Ccna2 Cdc6 Cdk2 Ceacam1 Ceacam2 Cfl1 Cflar Col6a1 Cpeb1 Cpeb2 Cps1 Creb1 Crhbp Crhr1 Crhr2 Crk
Csk Csrp3 Ctnnb1 Ctsd Cul3 Cul5 Cul7 Cyba Cyfip1 Cyp11a1 Cyp11b2 Ddr2 Dennd4c Dnai1 Echdc3 Edn1 Ednra Eef2k Eif4ebp1 Eif4ebp2 Enpp1 Eprs1 Erfe Errfi1 Esrra
Fam114a1 Fbn1 Fbp1 Fbxw8 Fer Ffar3 Fos Foxc2 Foxe1 Foxo1 Foxo4 Fut7 Fyn G6pc1 Gcg Gcgr Gck Gclc Gdf15 Gh Ghr Ghrhr Ghsr Gkap1 Glp1r
Glp2r Gnas Gnrhr Got1 Gpam Gper1 Gpld1 Gpr173 Gpr21 Grb10 Grb14 Grb2 Grk2 Gsk3a Gsk3b Gstp1 Hdac9 Hmga1 Hmgcs2 Hras Hsf1 Ide Igf1 Igf1r Igf2
Igfbp1 Il18 Il1b Inhba Inhbb Inpp5k Inppl1 Ins1 Ins2 Insig1 Insig2 Insr Insrr Irf1 Irs1 Irs2 Irs3 Irs4 Itgb3 Jak1 Jak2 Jak3 Jun Kank1 Kat2b
Kbtbd2 Kdm6a Klf11 Klf15 Klf2 Klf3 Klf4 Klf5 Lep Leprot Lhcgr Lmbrd1 Lonp1 Lpin1 Lpin2 Lpin3 Lpl Map1b Map2k1 Map3k7 Mapk1 Mapk3 Mapkap1 Marcks Mas1
Mbd5 Mdm2 Mfn2 Mgarp Mir143 Mir494 Mrgprh Mstn Mtcl2 Mtor Mup1 Mup11 Mup2 Mup3 Mup4 Mup5 Myo1c Myo5a Mzb1 Nck1 Ncl Ncoa1 Ncoa2 Ncoa5 Ndel1
Nfe2l2 Nfkb1 Nkx6-1 Nono Nppa Nr1h4 Nr3c2 Nr4a1 Nr4a2 Nr4a3 Nucb2 Nucks1 Obp2a Ogt Opa1 Osbpl8 Otop1 Pak1 Parp1 Pck1 Pck2 Pcsk9 Pde3b Pdk2 Pdk4
Pdpk1 Phip Pid1 Pik3ca Pik3r1 Pik3r2 Pik3r3 Pip4k2a Pip4k2b Pip4k2c Pklr Pkm Plcb1 Por Pou4f2 Pparg Ppp3ca Prkaa1 Prkaca Prkar1a Prkca Prkcb Prkcd Prkci Prkcq
Prkcz Prkd1 Prkdc Pten Ptk2 Ptpn1 Ptpn11 Ptpn2 Ptpra Ptpre Ptprf Ptprj Pxn Rab10 Rab13 Rab31 Rab8a Rac1 Raf1 Rangap1 Rap1gds1 Rarres2 Rb1 Rbfox2 Rbm4
Rbx1 Reg1 Rela Ren1 Rhoq Rnf7 Rock1 Rock2 Rpe65 Rps6kb1 Rps6kb2 Scnn1a Scnn1b Scnn1g Sco1 Serpina12 Sesn3 Sgcb Sgk1 Sh2b2 Shc1 Shoc2 Sik2 Sirt1 Sirt6
Slc25a33 Slc26a6 Slc27a1 Slc27a4 Slc2a4 Slc2a8 Slc30a10 Slc39a14 Slc9a1 Smarcc1 Snx5 Socs1 Socs2 Socs3 Socs7 Sorbs1 Sorl1 Sos1 Sos2 Sp1 Src Srebf1 Srsf3 Srsf5 Star
Stat3 Stat5a Stat5b Stat6 Stxbp4 Syap1 Tat Tbc1d4 Tgfb1 Tnf Tns2 Top1 Trarg1 Trib3 Trim72 Tsc2 Tshr Tyk2 Uchl3 Ucn2 Ucp2 Umodl1 Usf1 Uso1 Vamp2
Vwa2 Wdtc1 Wnt1 Xbp1 Ywhag Zbtb7b Zdhhc7 Zfp106 Zfp36l1 Zfp592
